Organism: Homo sapiens
Source: Harmonizome dataset HMDB Metabolites of Enzymes
Set type: metabolite
Association: protein-metabolite associations by manual literature curation
Measurement: association by literature curation

Genes (34):
- CPT2 (carnitine palmitoyltransferase 2)
- LIPE (lipase E, hormone sensitive type)
- P4HB (prolyl 4-hydroxylase subunit beta)
- CPT1B (carnitine palmitoyltransferase 1B)
- LIPF (lipase F, gastric type)
- APOA4 (apolipoprotein A4)
- PNLIPRP2 (pancreatic lipase related protein 2 (gene/pseudogene))
- MOGAT3 (monoacylglycerol O-acyltransferase 3)
- CPT1A (carnitine palmitoyltransferase 1A)
- APOA5 (apolipoprotein A5)
- PLB1 (phospholipase B1)
- MGLL (monoglyceride lipase)
- APOC3 (apolipoprotein C3)
- PNPLA3 (patatin like domain 3, 1-acylglycerol-3-phosphate O-acyltransferase)
- APOB (apolipoprotein B)
- PNPLA4 (patatin like domain 4, phospholipase and triacylglycerol lipase)
- CD36 (CD36 molecule (CD36 blood group))
- MTTP (microsomal triglyceride transfer protein)
- DGAT1 (diacylglycerol O-acyltransferase 1)
- PNLIP (pancreatic lipase)
- LPL (lipoprotein lipase)
- CETP (cholesteryl ester transfer protein)
- LIPA (lipase A, lysosomal acid type)
- MOGAT1 (monoacylglycerol O-acyltransferase 1)
- DGAT2 (diacylglycerol O-acyltransferase 2)
- LIPC (lipase C, hepatic type)
- LIPG (lipase G, endothelial type)
- APOE (apolipoprotein E)
- CES1 (carboxylesterase 1)
- MOGAT2 (monoacylglycerol O-acyltransferase 2)
- CEL (carboxyl ester lipase)
- PNLIPRP1 (pancreatic lipase related protein 1)
- APOA1 (apolipoprotein A1)
- SLC27A1 (solute carrier family 27 member 1)

Set: TG(18:4(6Z,9Z,12Z,15Z)/20:0/18:4(6Z,9Z,12Z,15Z))
Link: http://www.hmdb.ca/metabolites/HMDB55381
